acute inflammatory response to antigenic stimulus
Gallus gallus, Gene Ontology annotations

An acute inflammatory response to an antigenic stimulus. An acute inflammatory response occurs within a matter of minutes or hours, and either resolves within a few days or becomes a chronic inflammatory response.

Identifier: GO:0002438
Parent terms: is a inflammatory response to antigenic stimulus; is a acute inflammatory response
Aspect: biological process
Evidence codes: IBA biological aspect of ancestor

Genes annotated directly (1):
- ORM1 (orosomucoid 1 (ovoglycoprotein)): involved in, IBA
